left/right pattern formation (GO:0060972)
Caenorhabditis elegans, WormEnrichr library GO Biological Process AutoRIF

Set type: genes linked to the term through PubMed papers that mention both

Genes (9):
- lim-6 (LIM/homeobox protein lim-6)
- gcy-6 (Receptor-type guanylate cyclase gcy-6)
- lin-49 (Protein lin-49)
- gcy-5 (Receptor-type guanylate cyclase gcy-5)
- che-1 (C2H2-type domain-containing protein;Transcription factor che-1)
- ceh-36 (Homeobox protein ceh-36)
- gcy-7 (Guanylate cyclase;Receptor-type guanylate cyclase gcy-7)
- unc-37 (Transcription factor unc-37)
- cog-1 (Homeobox domain-containing protein)
